GO term: mitochondrial DNA repair
Species: Bos taurus
Database: Gene Ontology annotations
Description: The process of restoring mitochondrial DNA after damage.
Identifier: GO:0043504
Parent terms: is a DNA repair; is a mitochondrial DNA metabolic process
Aspect: biological process
Evidence codes: IEA electronic annotation; ISS sequence or structural similarity

Genes annotated directly (1):
- PRIMPOL (primase and DNA directed polymerase): involved in, ISS

Genes annotated directly: involved in, IEA (4):
DNA2, LIG3, MGME1, NEURL4
